neurotrophin TRK receptor signaling pathway
Sus scrofa, Gene Ontology annotations

The series of molecular signals initiated by neurotrophin binding to its receptor on the surface of a target cell where the receptor possesses tyrosine kinase activity, and ending with the regulation of a downstream cellular process, e.g. transcription.

Identifier: GO:0048011
Synonyms: tropomyosin-receptor-kinase signaling
Parent terms: is a cell surface receptor protein tyrosine kinase signaling pathway; is a neurotrophin signaling pathway
Aspect: biological process
Evidence codes: IBA biological aspect of ancestor; IEA electronic annotation

Genes annotated directly (5):
- AKT1S1 (AKT1 substrate 1): involved in, IEA
- HAP1 (huntingtin associated protein 1): involved in, IBA; IEA
- NGF (nerve growth factor): involved in, IEA
- NTRK1 (neurotrophic receptor tyrosine kinase 1): involved in, IEA
- ZFYVE27 (zinc finger FYVE-type containing 27): involved in, IBA
